Organism: Homo sapiens
Source: Enrichr library Rare Diseases GeneRIF Gene Lists
Set type: genes associated with a disease
Resource: https://www.ncbi.nlm.nih.gov/gene/about-generif

Genes (37):
PHKA1, VWF, SLC16A4, RNF31, ACTN3, PYGM, G6PD, SLC17A3, HSD11B1, GBA1, PGM1, G6PC3, SLC37A4, CXCR4, GBE1, MFRP, SMPD1, RBCK1, AGL, SLC2A4, GAA, TGFB1, GLA, IDUA, GALC,
UGT1A1, MSTN, PFKM, ACE, LAMP2, PRKAG2, IGF1, G6PC1, C5, PHKA2, CRP, G6PC2

Set: Glycogen storage disease type 6
